GO term: histone acetyltransferase activity
Species: Sus scrofa
Database: Gene Ontology annotations
Description: Catalysis of the reaction: L-lysyl-[histone] + acetyl-CoA = N6-acetyl-L-lysyl-[histone] + CoA + H+.
Identifier: GO:0004402
Synonyms: histone acetylase activity; histone lysine acetyltransferase activity
Parent terms: is a protein-lysine-acetyltransferase activity; is a histone modifying activity
Child terms with annotated genes: histone H3 acetyltransferase activity (13); histone H4 acetyltransferase activity (16); histone H2A acetyltransferase activity (3); histone H2B acetyltransferase activity (2); histone H1 acetyltransferase activity (2)
Aspect: molecular function
Evidence codes: IBA biological aspect of ancestor; IEA electronic annotation

Genes annotated directly (6):
- TAF9 (TATA-box binding protein associated factor 9): contributes to, IEA
- KAT14 (lysine acetyltransferase 14): enables, IBA
- NAA60 (N-alpha-acetyltransferase 60, NatF catalytic subunit): enables, IBA
- CREBBP (CREB binding protein): enables, IEA; IBA
- EP300 (E1A binding protein p300): enables, IEA; IBA
- TAF10 (TATA-box binding protein associated factor 10): contributes to, IEA

Genes annotated directly: enables, IEA (13):
- A0A287BPL9
- CLOCK (clock circadian regulator)
- GTF3C4 (general transcription factor IIIC subunit 4)
- HAT1 (histone acetyltransferase 1)
- KAT2A (lysine acetyltransferase 2A)
- KAT2B (lysine acetyltransferase 2B)
- KAT5 (lysine acetyltransferase 5)
- KAT6A (lysine acetyltransferase 6A)
- KAT6B (lysine acetyltransferase 6B)
- KAT7 (lysine acetyltransferase 7)
- KAT8 (lysine acetyltransferase 8)
- MCM3AP (minichromosome maintenance complex component 3 associated protein)
- NCOA3 (nuclear receptor coactivator 3)

Further genes annotated to more specific terms (10):
NAA50, ING3, BRPF3, MEAF6, JADE1, ACRBP, USP22, NAA40, BRD1, ATF2
